Relations of Homo sapiens FGL2 in curated interaction databases, through Pathway Commons

FGL2 interacts with CDK5RAP2 (IntAct/BioGRID) [PMID 26186194, 28514442, 33961781]; CFTR (IntAct) [PMID 35156780]; CYLD (IntAct/BioGRID) [PMID 26186194, 28514442, 33961781]; FMR1 (IntAct) [PMID 31413325]; FUT8 (IntAct/BioGRID) [PMID 26186194, 28514442, 33961781]; GNPDA1 (IntAct/BioGRID) [PMID 26186194, 28514442, 33961781]; GPX1 (BioGRID) [PMID 33961781]; ITPR1 (BioGRID) [PMID 33961781]; ITPR3 (IntAct/BioGRID) [PMID 26186194, 28514442, 33961781]; ITPRID2 (IntAct/BioGRID) [PMID 26186194, 28514442, 33961781]; KIF7 (IntAct/BioGRID) [PMID 26186194, 28514442, 33961781]; MTFR1 (IntAct/BioGRID) [PMID 26186194, 28514442, 33961781]; PCNT (IntAct/BioGRID) [PMID 26186194, 28514442, 33961781]; POP7 (BioGRID) [PMID 33961781]; SPATA2 (IntAct/BioGRID) [PMID 26186194, 28514442, 33961781]; ZNF282 (IntAct/BioGRID) [PMID 26186194, 28514442, 33961781].